WDFY3-AS2 (Homo sapiens): relations recorded in MSigDB transcription factor motif sets

WDFY3-AS2 has its expression controlled by ESRRA; JUN; MAFG; NFE2; NFE2L1; SF1; SPI1.